Compound: Phenethyl Isothiocyanate
Species: Homo sapiens
Database: Probes & Drugs

Targets (8):
- CYP2A13 (cytochrome P450 family 2 subfamily A member 13): biochemical pActivity 5.9
- CYP2A6 (cytochrome P450 family 2 subfamily A member 6): biochemical pActivity 5.49
- CYP2E1 (cytochrome P450 family 2 subfamily E member 1): biochemical pActivity 4.98
- EPAS1 (endothelial PAS domain protein 1): cellular pActivity 5.12
- HIF1A (hypoxia inducible factor 1 subunit alpha): cellular pActivity 5.12
- MIF (macrophage migration inhibitory factor): covalent; biochemical pActivity 5.8; cellular pActivity 5.8
- REP: biochemical pActivity 4.99
- TRPA1 (transient receptor potential cation channel subfamily A member 1): biochemical pActivity 5.0; cellular pActivity 6.43
